Organism: Homo sapiens
Source: Harmonizome dataset GO Molecular Function Annotations 2023
Set type: molecular function
Association: gene-molecular function associations from curated gene annotations
Measurement: association by literature curation

Genes (126):
- BAG6 (BAG cochaperone 6)
- SERPINA1 (serpin family A member 1)
- TIMP2 (TIMP metallopeptidase inhibitor 2)
- SART3 (spliceosome associated factor 3, U4/U6 recycling protein)
- SLC2A13 (solute carrier family 2 member 13)
- TIMP1 (TIMP metallopeptidase inhibitor 1)
- PYCARD (PYD and CARD domain containing)
- ACR (acrosin)
- CSTB (cystatin B)
- PSAP (prosaposin)
- TNFAIP3 (TNF alpha induced protein 3)
- ITGA3 (integrin subunit alpha 3)
- POLG (DNA polymerase gamma, catalytic subunit)
- F2RL1 (F2R like trypsin receptor 1)
- ALPI (alkaline phosphatase, intestinal)
- FADD (Fas associated via death domain)
- CCBE1 (collagen and calcium binding EGF domains 1)
- RPS27A (ribosomal protein S27a)
- BRCA2 (BRCA2 DNA repair associated)
- VCP (valosin containing protein)
- F2RL3 (F2R like thrombin or trypsin receptor 3)
- CARD16 (caspase recruitment domain family member 16)
- TWNK (twinkle mtDNA helicase)
- SERPINA5 (serpin family A member 5)
- SRI (sorcin)
- ITGAV (integrin subunit alpha V)
- CST3 (cystatin C)
- GSK3B (glycogen synthase kinase 3 beta)
- COMP (cartilage oligomeric matrix protein)
- NLRP7 (NLR family pyrin domain containing 7)
- TYSND1 (trypsin like peroxisomal matrix peptidase 1)
- SERPINB6 (serpin family B member 6)
- NOL3 (nucleolar protein 3)
- CD28 (CD28 molecule)
- CFLAR (CASP8 and FADD like apoptosis regulator)
- TRIP4 (thyroid hormone receptor interactor 4)
- ATP9A (ATPase phospholipid transporting 9A)
- SERPINE1 (serpin family E member 1)
- RIPK2 (receptor interacting serine/threonine kinase 2)
- MARCHF6 (membrane associated ring-CH-type finger 6)
- THAP5 (THAP domain containing 5)
- CD70 (CD70 molecule)
- COL1A1 (collagen type I alpha 1 chain)
- SPATA2 (spermatogenesis associated 2)
- CHMP3 (charged multivesicular body protein 3)
- NLRC4 (NLR family CARD domain containing 4)
- SUMO1 (small ubiquitin like modifier 1)
- RHBDD2 (rhomboid domain containing 2)
- NFRKB (nuclear factor related to kappaB binding protein)
- SERPINB9 (serpin family B member 9)
- RFFL (ring finger and FYVE like domain containing E3 ubiquitin protein ligase)
- SERPINC1 (serpin family C member 1)
- RAD23A (RAD23 nucleotide excision repair protein A)
- NHERF4 (NHERF family PDZ scaffold protein 4)
- PINK1 (PTEN induced kinase 1)
- ADAMTSL4 (ADAMTS like 4)
- CLTC (clathrin heavy chain)
- THBS1 (thrombospondin 1)
- ADAMTS4 (ADAM metallopeptidase with thrombospondin type 1 motif 4)
- ADRM1 (ADRM1 26S proteasome ubiquitin receptor)
- SERPINB4 (serpin family B member 4)
- AMFR (autocrine motility factor receptor)
- COL1A2 (collagen type I alpha 2 chain)
- LDLR (low density lipoprotein receptor)
- PRNP (prion protein (Kanno blood group))
- TIMP4 (TIMP metallopeptidase inhibitor 4)
- INS (insulin)
- CTSG (cathepsin G)
- TNFRSF10A (TNF receptor superfamily member 10a)
- BANK1 (B cell scaffold protein with ankyrin repeats 1)
- FN1 (fibronectin 1)
- MAGEA3 (MAGE family member A3)
- SYVN1 (synoviolin 1)
- INSL3 (insulin like 3)
- RIOK3 (RIO kinase 3)
- CNTN1 (contactin 1)
- CD177 (CD177 molecule)
- ELANE (elastase, neutrophil expressed)
- DERL3 (derlin 3)
- TTN (titin)
- CRADD (CARD and death domain containing adaptor protein)
- ANXA2P2 (annexin A2 pseudogene 2)
- DERL2 (derlin 2)
- CARD18 (caspase recruitment domain family member 18)
- FURIN (furin, paired basic amino acid cleaving enzyme)
- SELENOS (selenoprotein S)
- SERPINB3 (serpin family B member 3)
- VWF (von Willebrand factor)
- LONP2 (lon peptidase 2, peroxisomal)
- RNF139 (ring finger protein 139)
- ITGB3 (integrin subunit beta 3)
- ANXA2 (annexin A2)
- NTRK2 (neurotrophic receptor tyrosine kinase 2)
- CSTA (cystatin A)
- FAM20C (FAM20C golgi associated secretory pathway kinase)
- TP53 (tumor protein p53)
- PZP (PZP alpha-2-macroglobulin like)
- COL3A1 (collagen type III alpha 1 chain)
- SEMG2 (semenogelin 2)
- DERL1 (derlin 1)
- BCL10 (BCL10 immune signaling adaptor)
- BFAR (bifunctional apoptosis regulator)
- PARK7 (Parkinsonism associated deglycase)
- PLG (plasminogen)
- ECM1 (extracellular matrix protein 1)
- SERPINB13 (serpin family B member 13)
- DVL3 (dishevelled segment polarity protein 3)
- DPP4 (dipeptidyl peptidase 4)
- A2M (alpha-2-macroglobulin)
- ITGB1 (integrin subunit beta 1)
- BCL2 (BCL2 apoptosis regulator)
- LCOR (ligand dependent nuclear receptor corepressor)
- PTEN (phosphatase and tensin homolog)
- STIM1 (stromal interaction molecule 1)
- CASP1 (caspase 1)
- FLOT1 (flotillin 1)
- BCL2L10 (BCL2 like 10)
- TNF (tumor necrosis factor)
- BDKRB2 (bradykinin receptor B2)
- TIMP3 (TIMP metallopeptidase inhibitor 3)
- PRKN (parkin RBR E3 ubiquitin protein ligase)
- CEL (carboxyl ester lipase)
- BIN1 (bridging integrator 1)
- SELL (selectin L)
- SERPINF2 (serpin family F member 2)
- CARD17P (caspase recruitment domain family member 17, pseudogene)

Gene list: protease binding
Interacting selectively and non-covalently with any protease or peptidase. (Gene Ontology, GO_0002020)
Link: http://amigo.geneontology.org/amigo/term/GO:0002020
